Organism: Homo sapiens
Source: miEAA, miRTarBase mature

microRNAs (1):
hsa-miR-92a-3p

microRNA set: DUSP11
